Organism: Homo sapiens
Source: ChEA3 tissue library, endocrine glands
Content: genes co-expressed with the factor in samples of this tissue

Co-expressed genes (300):
RP11-177N22.2, H4C1, FNBP1L, CTC-303L1.1, AHCYL2, HNRNPA1P76, DPY19L1P2, SAMD13, RPL23AP50, C22orf15, KMT2C, WDR74, PRKAR1AP1, ZBTB12BP, H4C5, H4C2, RP11-667K14.8, AC010900.2, C1QTNF7, IDO1, RAPH1, LILRA4, MED13L, TRIM2, ZNF148,
HPR, TRRAP, PLA2G2A, RBBP8P1, GTF2IRD2B, CLEC9A, FBXL3, RP3-348I23.3, TMT1A, CNTRL, CAPN7, PIK3CG, GZMB, KRT18P12, LSM1P1, GPR31, RP13-93L13.1, CRYZP2, KLF13, AKIRIN1P2, CDK13, HECTD4, SNTB2, TRBV7-5, AC012066.1,
PAPOLG, SIN3A, NFIA, XCR1, TRAV17, PPP1R16B, RFPL4AL1, RREB1, CPVL, PRTG, ZNF772, SLFN11, AC005189.6, ZC3HAV1L, PRDX2P3, UBN2, PIGHP1, HIPK1, ARID1B, ZNF736, KRTAP10-4, FUT7, CFAP69, CLEC4C, DCANP1,
MTND5P24, MRPL37P1, HES5, SASH1, RP1-261G23.4, LCLAT1, RP11-379K17.2, BTNL8, CA1, PCM1, RP11-262M14.2, HNRNPA1P5, RP11-724O16.1, ESYT2, FLT3, DENND4C, AC079807.3, FNDC3A, PRDM16, SCARA5, BCL2, AC005105.2, CNTFR, AC098824.6, RP11-342F17.2,
RPL6P29, CHD9, IL3RA, RSBN1L, RALGAPA2, STON2, ZNF721, RALGAPA1, RP11-423F24.3, MSL2, DOCK11, FOXO1, TRAV12-3, NIPBL, CXCR1, FZD4, SETX, P2RY13, KLHL20, EPHA3, ZMYM4, LRIG3, ENSAP2, ITSN2, TAS2R64P,
RP11-535M15.2, SPAST, BIRC6, DMXL1, SCAF8, HECTD1, RP11-428P16.2, GOLGB1, GPBP1, TRAV8-2, SBF1, TRAV12-2, H4C11, SNED1, BMPR1A, TRAV9-2, TMEM50B, FBXO25, TAGAP, NUP160, TRDV3, RBP4, HERC1, GREB1L, DEFA3,
VPS13D, TRAV13-1, TSHR, H2BC10, CRYBG3, C6, LRIG1, ST6GALNAC3, ZC3H12C, RP11-358L22.2, TRAV19, FAT4, KANSL1, ACKR1, WDR33, PPP6R3, SEMA4A, ADCY9, CDON, RAB11FIP1P1, ASAH1, SLC20A2, RUFY3, CRY2, CCNL1,
ATG12P2, PUM2, CERT1, UBE3A, ZNF782, AFF1, SESN3, RP11-181C21.4, OCLN, SLC38A6, PTPRO, ALMS1, VWDE, PFKFB2, SPTLC3, RABGAP1, ADD3, NT5C2, LNX1, GFPT1, PODXL, NEBL, MIB1, MAGT1, MLH3,
ADGRD1, ZNF84, SOS2, TRMT9B, HLA-DPB2, TRDMT1, KCTD8, YY1, CLN5, HNRNPA3P7, KDM4B, APOD, TRBV7-2, APAF1, FOXE1, ZNF644, CABLES1, GPR183, EBF2, ZDHHC21, DHX40P1, NR2C2, WDR72, ZNF514, LRCH1,
DDX53, ID4, LRRC70, USP54, ABLIM1, PARD6G, TOGARAM1, MTND5P25, DNAH14, MOSPD2, NTRK2, DDX3P1, SACK1B, MAOA, ACOX1, SMAD9, H2BC11, FAM204CP, RP11-437B10.1, GIMAP6, EPC1, REV3L, DDX39B, AD000671.6, ISM1,
MDN1, INO80D, TET2, NPNT, RP11-298A10.2, SLC26A7, KDM4C, IGKV2D-24, PNRC1, CYBRD1, ARHGAP31, LRP2BP, HLF, MTR, MON2, PIK3R4, PRKX, DOCK1, RELCH, GALNT17, MPP7, AF165138.7, IFIT1B, RP11-130L8.3, KIAA1671,
SLC1A7, NR3C2, IRF2BP2, PBRM1, BICRAL, LIPG, RAB23, CLEC12A, CPLANE1, CRTC3, FER, ST3GAL1, HYDIN, CREBBP, DCHS1, LGALS2, ZBTB44, TBATA, H2AC8, UBR3, GTF3C1, CELF2, LPGAT1, ASAP3, RNF144B

Transcription factor: ZNF680 (zinc finger protein 680)
